Organism: Drosophila melanogaster
Source: FlyEnrichr library GO Cellular Component 2018
Set type: genes annotated to a Gene Ontology cellular component

Genes (1775):
Ranbp16, Lpin, Fer3, tap, Tis11, Acn, CG15269, CG14710, Zpr1, l(3)73Ah, spt4, timeout, CG9890, CG4611, ERR, CG12071, sim, Nipped-B, defl, dysf, D1, CG9331, wor, wapl, Hira,
Moca-cyp, Mlf, Swt1, Rtf1, Hand, Taf1, Rtel1, Psf2, lqfR, CG4806, tj, onecut, CG5986, MED21, orb, CG14667, XRCC1, Bro, Rox8, fd96Cb, Hsp110, G9a, tup, CG18467, RpS27A,
ctrip, dwg, Su(Tpl), Hen1, CG6693, CG11403, Rae1, qkr58E-3, Wbp2, dve, Uba2, CG9609, CG3281, Drak, AGO1, Cmtr1, sno, Prosbeta6, sd, wcy, Mapmodulin, CG13994, salm, sbb, Aptx,
FoxK, dj, HLH54F, Sumo, p38c, elB, sug, SF1, CG31008, Dcr-1, Nulp1, rdgC, Isha, ato, TER94, Sou, orb2, Rfx, Jarid2, CG6254, rn, CG1529, CG15739, scra, rib,
mip130, Srp54, Atxn7, CG10947, dsx, cad, Usp14, Dcps, Ste:CG33243, Pcyt1, sle, CG9784, Cpsf6, REPTOR, cbt, Bruce, Cap-D3, Rbp9, wuho, p53, Meics, caly, hng1, Sp1, cbc,
Adar, CG13526, CG3045, CG7987, CG2116, sisA, abd-A, SMC6, pzg, CG10445, da, rgr, CG44002, Ak6, CG4374, Mettl3, grn, sktl, XNP, ldbr, CG11563, CR11023, Prosbeta4R1, RIOK1, E(spl)mbeta-HLH,
Rca1, kay, hb, pan, gammaTub23C, ara, CycA, CG18262, Cdk9, CG5412, trv, Doc3, CG13367, mrn, CG42526, Asap, jing, Pph13, pAbp, Mcm10, nau, SoxN, MTA1-like, Dph3, Top3alpha,
EndoGI, CG12391, CG15432, CG31960, HLH3B, Nnp-1, dco, Rhau, Ref1, org-1, TpnC25D, Hnf4, ari-1, piwi, His3, CG14983, odd, rec, CG31612, Mtr4, foxo, CG6656, NfI, emb, IntS14,
Art2, CycC, CG2577, Pdcd4, CG1602, CG17839, Ublcp1, nxf4, Haspin, exd, Uev1A, jigr1, CDK2AP1, dom, Nadk1a, disco, ECSIT, CG32006, CG4854, Df31, CG45071, CG6791, Nse1, CG2120, Tcs5,
htk, kn, AMPKalpha, mamo, tHMG1, Hr83, sff, mld, Ets97D, bru1, Taf4, Ste:CG33238, Prosbeta2R2, Antp, Maf1, Nos, ball, nonA, ken, ct, kmg, tho2, qkr58E-1, Cdc7, CG1965,
CG10209, srl, lmd, tos, bigmax, Prosalpha4T2, TpnC4, Trax, bsd, CG10887, key, HHEX, CG12236, Taf11, CG17528, mago, mdlc, lgs, wap, fand, Mondo, hry, H, wcd, dap,
Rnmt, phtf, CG16903, Snrk, dac, Hrb27C, nab, achi, Nsun2, snRNP-U1-C, aly, Cypl, CG7907, Spt3, CG1142, Ada2b, skd, cas, trbd, Uxt, PhKgamma, Adk1, CG4004, CG12605, Ntmt,
mbl, CG31957, Panx, cav, RpL40, r2d2, Psi, Inx7, Cdk1, flfl, Awh, halo, Hipk, CG1674, Xpd, CG9215, tin, Mt2, kto, sud1, mof, rno, CG6813, holn1, PQBP1,
ZAP3, pll, RfC4, bys, Cdc45, Srrm1, toc, Caf1-55, SNF4Agamma, Asator, Bap60, trh, fd59A, Gug, Pc, croc, ttk, TP53INP, Nadk1b, CG17010, p38a, Prosbeta7, sqd, oc, Rad9,
CG2202, SF2, CG16790, Tdg, Pngl, Ogg1, CG42390, Taf10, CG1910, dre4, CG31140, mEFG1, mad2, JIL-1, blanks, CG16779, Akt, dhd, BEAF-32, Utx, Noc3, CG9328, PpN58A, ush, crm,
CG12299, CG4282, tth, scro, ph-p, Mys45A, ktub, gt, CG42830, CG13481, S6k, Ets21C, Roc2, idc, nopo, IntS3, Erk7, Prp3, CG18605, srp, Asciz, jumu, IntS11, Bacc, wupA,
HERC2, brk, mura, CG32318, Chd3, Cdk7, Hel25E, Trm1, Herc4, phol, Cap-D2, Dpit47, Dna2, Cdc6, mus302, Sirt1, Su(z)2, CG32797, CG31007, Sox21b, Nup50, Brca2, cwo, Nup154, CG11322,
CG9932, CG11360, Phs, Ubc4, Smr, vtd, CG16812, djl, CoRest, Hsc70-3, CG12520, Skel, Trx2, vg, Dr, stc, CG31627, Rtca, ci, Sin3A, cher, CG4553, Blimp-1, Prosbeta5R1, I-3,
tsu, CG5181, Nnk, Zaf1, CycB3, gcl, TfIIEbeta, CG33552, Vsx1, dar1, eIF3d1, heph, zld, twe, TfIIS, Sas-4, tHMG2, Rrp5, CG8209, aft, HP1c, CG13369, osa, opa, lbe,
Adat1, CG5446, bs, glob2, Pdp, egg, Taf5, Rack1, vvl, IntS2, bsk, Cdc14, Dll, CG43347, Map60, CG9915, NFAT, bru2, eEF1gamma, Poxn, dati, tant, N, Rpp20, zfh1,
Trl, CtBP, CG2247, Cdc42, mod(mdg4), CG42366, mahj, elg1, CG9451, pnt, Arp5, gsb-n, Kaz, Hmt4-20, Rbp6, cuff, qjt, CG17359, ss, CG3032, nej, Tssk, WASp, MBD-R2, lov,
Rm62, e(r), Xpc, tgo, CG4820, nxf2, tst, sv, bap, mRNA-cap, Sidpn, EloA, Elba1, RPA1, ASPP, HP6, ash2, Prosbeta3, danr, ocn, Rat1, Cdc2rk, Ranbp21, dmpd, grau,
TpnC41C, Ubi-p63E, asun, Su(var)3-3, repo, Hinfp, simj, Ptpa, exex, CG4045, mus81, Zif, Marcal1, CG31368, MED28, D19A, Prosalpha2, Cyp1, CG10555, TpnC47D, IntS12, l(2)k01209, Es2, MESR4, CG17598,
Eip63F-1, Rcd5, edl, Adi1, velo, SLIRP2, Fhos, CG10366, byn, CG3226, Dcr-2, CrebA, crol, Cdk2, tws, Taf3, upSET, MED31, B52, sgl, Tao, Chi, CG1024, Syp, CkIalpha,
lok, Atf-2, Fcp1, Pur-alpha, Rbfox1, RfC38, peb, CG17168, CG7094, CG13344, bon, CG14711, Top3beta, Pcl, lin-52, Spf30, Hsc70-4, klu, bora, Gasz, mats, Ran, CG8944, run, Ncoa6,
beag, Cul1, PRL-1, Cdk4, mael, SmydA-9, CG10321, nonC, elav, pea, Spps, pita, bol, Polr2C, Su(var)205, Ssl1, Wee1, NC2alpha, Eip93F, CG5567, dgt1, su(Hw), tsh, tub, CG17568,
en, Nup153, E(spl)mdelta-HLH, CG11398, CG5913, sina, CG11723, CG6443, Hexim, MED17, Dph4, Nelf-A, lolal, dod, mei-41, Tet, CG14322, ecd, Su(z)12, CG13293, PolH, Gsc, Pus7, CG7963, eya,
Rpn1, RanBP3, Tfb5, Cap-G, TfIIA-L, CG1792, MBD-like, Xbp1, cpo, cic, CG3815, scny, TfIIB, MKP-4, Prosbeta1, CG32487, Arp6, puf, trem, Rsph1, CG1236, Aven, Prp4k, lab, Pp1-Y2,
Ythdc1, schlank, La, sima, Mes2, gsb, ems, Roc1b, Ste:CG33241, DJ-1alpha, Sce, CG9948, CycG, Cbp80, kis, btn, chif, scf, CG4968, elfless, Nab2, mTor, Kah, CG8478, FoxL1,
Nedd8, AGO2, Myc, Iswi, Sox15, chm, fz2, CG11247, lin, p120ctn, insb, Acam, okr, ovo, E(spl)m4-BFM, Rbf, Sik3, sba, D, usp, mle, pic, Cp190, hkb, ps,
zen, jub, Sox14, gem, sage, CG7220, PCNA2, ouib, Nipped-A, CrebB, SNCF, CG7879, CG17272, Tip60, Boh1, SC35, Dek, Lsm11, Nmd3, PNKP, TfIIEalpha, CG17329, z, Nufip, CG3847,
bi, wda, Nprl3, cup, CG14464, Parp1, PpD5, Sf3b3, CG2129, Adf1, corto, Pabp2, CG11597, sub, ninaC, CG8509, bcd, CG17803, row, Hmg-2, Tbcb, CG8915, Plap, Elba2, CG12609,
kipf, Slbp, Rbp1, dgrn, Ubx, Aos1, arx, Xpac, CG8833, TfIIFalpha, bru3, Snoo, Nup358, Smyd4-1, pav, CG11980, Coop, CG10654, rux, MED27, azot, yem, Spt6, Optix, Elba3,
CG18476, seq, Yeti, HDAC1, NiPp1, rept, enok, Rcc1, Axn, CG10584, vis, pnr, CG10543, psq, indra, ebi, Prosalpha4T1, pasha, CG10418, Nt5c, CG17249, E(Pc), bbg, Cph, CG7423,
CG10375, CG13204, E2f1, alphaTub84B, CG5087, CG13898, E(z), Phax, Hr51, CG7483, MED15, Dfd, Sry-beta, ro, pre-mod(mdg4)-AD, CG17328, Sirt6, U2af38, CG30378, Art9, Art8, vri, Bap111, tey, snf,
Rpn13, Fip1, RhoGEF4, Ube4B, CG6999, gce, spas, CG18764, pira, CG5111, CG32772, ap, CG31388, RIOK2, mute, Dsp1, ey, PolA2, Pten, tum, SMC5, dl, CG10274, hng3, Ets96B,
CG42383, tra2, ohgt, ash1, luna, Smyd4-2, His2Av, CG15356, CG42724, Chro, Klp3A, sr, RecQ5, salr, CG8388, ova, M1BP, ord, Rpn2, cnc, Gas41, sna, msi, Aps, fal,
fid, JMJD6, CG6276, Gnf1, Cpsf160, SuUR, CG9449, CG42458, Nlp, Taf2, CG12219, Smyd4-4, caup, Dref, ben, Mad, Mrtf, HDAC4, bab1, CG8142, SCCRO, Kr-h1, Taf9, Tlk, e(y)2,
Atf3, MED30, lz, OSCP1, dmt, crc, PCNA, Cand1, esc, CG10669, slp1, CG8001, MED18, Gen, Atpalpha, HP1b, hng2, wek, mbm, Nil, Usp7, Paris, CG30356, mub, Prosalpha4,
dj-1beta, su(f), Tif-IA, CG9222, SCAR, l(2)dtl, HmgD, Hey, tud, Ino80, HUWE1, CG31365, REG, Lsm12a, Gcn5, gwl, pbl, L, Kdm5, Clk, MAGE, CG7101, CycT, Hr96, hrg,
toe, dUTPase, CG7386, CG32110, Art4, CG5846, Cam, Srpk79D, CG4612, Nxf3, rdx, CG18011, Cyp40, Pk34A, HmgZ, CG2691, trbl, trx, Ste:CG33237, PrBP, CG5790, omd, Pen, fd96Ca, Arp8,
bsh, Prtl99C, CG17770, Acf, Usp47, cocoon, hyd, Met, pds5, SMC1, sinah, brm, pygo, Ste:CG33239, Bx, Su(var)2-10, Rcd-1r, nvy, PolA1, CG3473, Cbp53E, CG2926, Polr2D, obe, CG8319,
Lam, CG17801, MED20, CG2182, CG2218, ftz, Skp2, DNAlig3, Gadd45, vig2, TH1, CG3407, fus, CG7484, Fmr1, Sfmbt, dup, Med, Eip74EF, wds, gcm, crn, CycE, fkh, MEP-1,
rl, CG13287, CG8159, Ssb-c31a, Snr1, barr, acj6, rump, REPTOR-BP, koko, CG9452, Elp3, Kdm3, p47, Rel, pros, RagA-B, Rad23, CG3491, east, MED24, Tudor-SN, CG5098, CG11811, su(sable),
Mnt, Poxm, Polr2I, Mef2, MCPH1, CG17807, Spx, tim, mars, CG6220, BRWD3, CG8031, Prosbeta2R1, pip, lilli, CG11710, CG17219, chn, CG17202, TfIIFbeta, CycK, Saf-B, cutlet, CG31802, Mlp60A,
NC2beta, insv, PolE1, CG15027, del, Tctp, MED1, Vps4, dimm, MTF-1, CycH, CG10147, Mcm6, CG11596, Nse4, ftz-f1, CG11696, CG6683, Fsn, CG43689, akirin, Nph, Smu1, Brr2, D19B,
trc, CG11695, Prp5, CG15120, Rcd1, mbf1, drosha, Topors, Charon, thoc7, Rbf2, E(spl)m7-HLH, Tgi, ubl, Art6, Fign, Prosalpha6T, Asx, Su(var)3-7, Adk2, CG17493, Top1, CG1894, mod, stg,
MED6, CG9727, x16, Rb97D, vih, Mau2, Mnn1, Ssdp, Ran-like, cyc, grh, CG7691, Npl4, l(3)L1231, Prx5, Mettl4, CG4318, CG10185, Psc, Rbp4, Chchd2, Tnks, shn, Ada1-1, RagC-D,
e(y)3, Mgtor, Sf3a1, CG15011, ind, nclb, CG17806, lbl, TfAP-2, CG5577, Dp1, Adk3, RPA3, CG10038, zfh2, DIP1, Ste:CG33244, CG14655, Mlp84B, trsn, U2af50, CG11456, CG32767, Diap2, zf30C,
CG12942, Dif, Prosalpha6, HGTX, CG3726, alphaTub67C, SRPK, Hr78, Jra, ncd, MED22, Scm, RfC3, ewg, nkd, CG31673, Nuak, CG8565, Trmt61, mh, slim, nonA-l, CG6118, mtrm, Shmt,
Cul4, Spt20, nom, Sxl, Atu, shep, rig, bin3, l(2)gd1, Bug22, emc, Nthl1, br, Ssu72, Usp5, Hsp27, HP1e, lds, hang, sbr, gammaTub37C, Plzf, lmgA, Gclc, 4E-T,
CG17349, Nasp, Ubc6, ph-d, Six4, prd, slou, Taf10b, LTV1, Pask, aop, hay, DMAP1, HLH4C, Doa, ChAT, btd, Kank, woc, Nprl2, CG7368, sra, IntS4, Ada3, CG31441,
CG5828, gol, CG1663, cry, EcR, CHES-1-like, CTCF, primo-1, Rpn10, Spt7, MED11, bab2, apt, Eip75B, TfIIA-S, Zfrp8, CG10376, S6KL, Klf15, Myt1, Caf1-180, Max, RecQ4, Tfb1, gcm2,
not, hyx, CG31674, SREBP, Gem2, Taf6, ATbp, Mink, pdm2, CG3065, Mettl14, mtd, CG1233, ZC3H3, lola, Mi-2, gpp, CG10959, Tnpo-SR, geminin, Amun, wdn, 14-3-3epsilon, CG4360, Axud1,
Kat60, pho, Oda, Nak, Blm, CG4730, CG10793, CG8765, CG12147, Rpn9, RpL41, Rai1, Gcna, SmE, nsl1, Neu2, CG16721, Klp61F, Lkb1, CG8858, Trap1, CG7544, Keap1, lwr, Ufd4,
CG4629, Cdk12, ranshi, RpS10b, Cdk8, GATAe, qin, kat-60L1, aqz, Sox21a, Ing3, kin17, CG11700, Fancd2, Ada1-2, alc, Prosalpha5, OS9, Smn, Fam92, Sirt2, CG30020, hh, Nup98-96, Ulp1,
nmo, YL-1, CG14718, CG7786, Hcf, Mo25, NELF-B, Nelf-E, ab, vnd, Hr39, E(spl)mgamma-HLH, Prp6, Klp67A, Parg, bin, wash, tow, Rrp1, bowl, dpn, Hr3, CG11638, hth, hfp,
caz, so, Lrr47, CycJ, spn-E, Ufm1, CG34404, CG4707, Ptx1, per, CG7236, Ets65A, CG4119, Taf7, SmD1, CG6800, CG5543, Eip63E, eve, SCCRO4, Prp39, pch2, phyl, trr, Prosalpha3,
tefu, CG6843, CG11902, CG32104, Clic, comr, Cka, CG32488, Ada2a, scrt, GATAd, slbo, Uch-L5, ham, Trf2, ocm, ssx, SmD3, Roc1a, nod, sov, CG11454, Kr, Ced-12, pb,
Ste:CG33245, IntS6, swm, Polr2A, Kdm2, fs(1)K10, CG17385, Fancm, Sirt7, nito, Claspin, mRpL44, CG8119, IntS9, CG6153, smid, ms(3)K81, Mst77F, CG9588, CG12054, Ste:CG33247, TTLL3B, CG13197, Dlip3, CG30431,
tio, Stlk, CG3356, Prosalpha7, RpS3, Su(fu), Bre1, PCID2, Prosalpha3T, wrd, gro, Rpt6, CG10462, CG2063, CG6689, CG30428, Prosbeta4R2, CG14297, Pp4-19C, Acph-1, CG6765, BNIP3, how, Deaf1, Ibf2,
Psn, HnRNP-K, stx, Ddx1, tai, Cdk5, CenG1A, Scr, CG5024, Saf6, chb, TBPH, CG10949, gkt, stwl, CG12493, retn, CG5808, ase, CG17698, e(y)2b, WRNexo, RAF2, Prosbeta5R2, vir,
Hr38, CG6179, Prosbeta5, Ibf1, cg, Prosbeta2, vig, Hrb87F, Caper, CycB, sgg, d4, cerv, dany, sens-2, Aatf, Sgf11, CkIIalpha-i1, fd102C, Tgs1, fs(1)h, CG32121, PpD3, CG8924, cass,
E(spl)m5-HLH, fru, CG4496, CG32264, CG7745, CkIIalpha, CG42741, Cdc27, E(spl)m8-HLH, CG5641, Abd-B, wdb, esg, GMF, Ube4A, CG10336, CG3919, Jupiter, lig, tay, snRNP-U1-70K, rngo, Zn72D, CG12769, CG8531,
Tbp, Trf, Nap1, CG4424, E(var)3-9, PDCD-5, eIF3e, SmB, Sry-delta, Stat92E, CG9406, yki, Su(H), Whamy, Ste:CG33236, HDAC3, CG7115, CG9962, l(3)neo38, Top2, csul, CG31875, Lk6, Ak1, CG2694,
spel1, Pomp, PPP4R2r, fl(2)d, Ipk1, msk, CG4404, sob, Spag1, Myb, Tob, MAPk-Ak2, Prosalpha1, l(3)mbt, Usp1, CG7988, CG4565, SmydA-4, mam, crp, Crtc, Hsc70-1, Rrp6, pont, Nf-YC,
Prosbeta4, Set2, unpg, Sym, CG6805, chinmo, GV1, CG8677, Ubi-p5E, CG6204, Diap1, hiw, Ptp61F, cid, CG31224, Sgf29, 14-3-3zeta, arm, TpnC73F, Nurf-38, Ste:CG33242, CG1620, CG31917, MRG15, Hrb98DE,
Hpr1, CG13001, CG1603, lark, hd, Ets98B, Moe, RpS7, CG17059, Kdm4A, CG7747, CG10631, twi, CycD, CG5757, Cf2, eyg, abo, CG33557, sens, grp, Pdp1, fd19B, gus, Ste:CG33240,
MED4, rhi, CG6171, Camta, dan, CG3008, Rsf1, RanBPM, CG31807, CkIIbeta, Hsf, CG5003, par-6, Sik2, Hr4, brwl, CG14641, CG11275, E(spl)m3-HLH, Dbp45A, CG32568, CG17294, Dis3, Tpl94D, Elp6,
Caf1-105, PpY-55A, c12, CG10214, B-H1, Taf12, Bgb, spen, Dp, CG2712, Rpt4, Pitslre, Ste:CG33246, Sbf, Tfb4, CG32845, p38b, sqz, chico, SNRPG, CG15073, Alh, BuGZ, CG17612, CG11839,
CG9062, Doc2, Rif1, rad50, mor, B-H2, Rga, Orc2, CG5245, eIF4A, CG3328, MED10, CG34183, gl, dnc, Kdm4B, CG2889, Vdup1, CG34376, Rlb1, glu, CG11906, P32, ac, gish

Set: nucleus (GO:0005634)
